# membrane

Organism: Saccharomyces cerevisiae S288C
Source: Gene Ontology annotations
Aspect: cellular component
Further genes annotated only to more specific terms: 1313
Evidence codes: EXP inferred from experiment; IBA biological aspect of ancestor; IDA direct assay; IEA electronic annotation; IEP expression pattern; IMP mutant phenotype; ISA sequence alignment; ISM sequence model; ISS sequence or structural similarity; NAS non-traceable author statement

A lipid bilayer along with all the proteins and protein complexes embedded in it and attached to it.

Genes annotated directly (135):
- GEA1 (Arf family guanine nucleotide exchange factor GEA1): located in, ISS; IEA
- HOF1 (formin-binding protein HOF1): located in, NAS PMID:22623719
- GEA2 (Arf family guanine nucleotide exchange factor GEA2): located in, EXP PMID:12808035; IEA
- VMA16 (H(+)-transporting V0 sector ATPase subunit c''): is active in, IBA | located in, IDA PMID:15252052
- LCB5 (sphinganine kinase LCB5): located in, IDA PMID:12493772
- ERP3 (Erp3p): located in, ISM PMID:10359606
- MAL11 (alpha-glucoside permease): is active in, IBA | located in, IEA; ISA PMID:8594329
- VPS8 (CORVET complex membrane-binding subunit VPS8): located in, IDA PMID:8969229
- ATG5 (Atg5p): located in, IDA PMID:23064152
- RTM1: is active in, ISM PMID:12192589 | located in, IEA
- VMA11 (H(+)-transporting V0 sector ATPase subunit c'): is active in, IBA | located in, IDA PMID:15252052
- YOP1 (Yop1p): located in, IDA PMID:11278413
- MIL1 (Mil1p): located in, IDA PMID:26658609
- SHY1 (cytochrome oxidase assembly protein SHY1): located in, IDA PMID:15306853; IEA
- SRP102 (Signal recognition particle receptor subunit beta): located in, NAS PMID:9679135
- SCS7 (fatty acid alpha-hydroxylase): is active in, ISM PMID:9353282 | located in, IEA
- ERD1 (Erd1p): located in, IDA PMID:2178921; IEA
- SKN1 (beta-glucan synthesis-associated protein SKN1): located in, IDA PMID:7929594; IEA
- EMA17 (Ema17p): located in, IEA; ISM PMID:30213914
- UPC2 (Upc2p): located in, IDA PMID:18675371; IEA
- KRE6 (beta-glucan synthesis-associated protein KRE6): located in, IDA PMID:7929594; IEA
- YOL079W: located in, IEA; ISM PMID:12524434
- SCD5 (Scd5p): located in, EXP PMID:8688556; IEA
- GRX6 (glutathione-disulfide reductase GRX6): located in, IDA PMID:18503006
- YKR104W (uncharacterized protein): located in, ISS PMID:9020838
- TGL1 (sterol esterase): located in, IDA PMID:15713625; IEA
- YJU3 (acylglycerol lipase): is active in, IBA | located in, IDA PMID:20554061
- VAC7 (Vac7p): located in, IDA PMID:9372916
- SND3 (Snd3p): located in, IDA PMID:8709965
- URA2 (bifunctional carbamoylphosphate synthetase/aspartate transcarbamylase): located in, IDA PMID:11921093
- BOS1 (Bos1p): located in, IDA PMID:1396561
- BSP1 (Bsp1p): located in, IDA PMID:12606027
- SEO1 (putative permease SEO1): is active in, IBA | located in, IEA; ISS PMID:9348664
- EMA35 (Ema35p): located in, IEA; ISM PMID:30213914
- BBP1 (Bbp1p): located in, IDA PMID:28356353
- PRM4 (pheromone-regulated protein PRM4): located in, IEA; ISM PMID:11062271
- RSN1 (Rsn1p): located in, IDA PMID:17005914; IEA
- INP51 (phosphoinositide 5-phosphatase INP51): is active in, IBA | located in, IDA PMID:9560389
- DGA1 (diacylglycerol O-acyltransferase): located in, IDA PMID:21321129; ISM PMID:21321129
- YPL264C (uncharacterized protein): is active in, IBA | located in, IEA; ISM PMID:12524434
- ATG7 (Atg7p): located in, IDA PMID:10233148
- MRS6 (GTPase-activating protein MRS6): located in, IDA PMID:9202009
- MPS2 (Mps2p): located in, IDA PMID:28356353
- NCE102 (Nce102p): located in, IEA; ISM PMID:8655575
- MPS3 (Mps3p): located in, IDA PMID:12486115; IDA PMID:12493774
- NVJ1 (Nvj1p): located in, IDA PMID:10888680
- LPP1 (phosphatidate phosphatase LPP1): is active in, IBA | located in, IDA PMID:10685032
- KTR6 (putative mannosyltransferase): is active in, IBA | located in, IDA PMID:9218445; IEA
- YEH1 (sterol esterase): located in, IDA PMID:15713625; IEA
- ERG9 (bifunctional farnesyl-diphosphate farnesyltransferase/squalene synthase): located in, IDA PMID:350878
- YEH2 (sterol esterase): located in, IDA PMID:15713625; IEA
- GPC1 (glycerophosphocholine acyltransferase): located in, EXP PMID:12524434; EXP PMID:18430972; IEA
- SEC20 (Sec20p): located in, IDA PMID:1537327
- NAR1 (iron-sulfur cluster assembly protein NAR1): located in, IDA PMID:15103330
- SKG6 (Skg6p): located in, IDA PMID:16314687; IEA
- PIS1 (CDP-diacylglycerol--inositol 3-phosphatidyltransferase): located in, IDA PMID:6274497; IEA
- AVT5 (amino acid transporter): located in, ISS PMID:11274162
- YSY6 (Ysy6p): located in, ISS; IEA
- YJL132W (uncharacterized protein): located in, IDA PMID:11935221; IEA
- RHO1 (Rho family GTPase RHO1): located in, NAS PMID:17158736
- HHY1 (Hhy1p): located in, IEA; ISM PMID:12524434
- SLY1 (syntaxin-binding protein): located in, NAS PMID:1990290; IEA
- CIN10 (Cin10p): is active in, IBA | located in, IEA; ISS PMID:17587872
- SPO7 (Nem1-Spo7 phosphatase regulatory subunit SPO7): located in, IDA PMID:9822591
- PMP1 (proteolipid ATPase): located in, IDA PMID:1532582
- MAK11 (Mak11p): located in, IDA PMID:2826479
- YNR066C (uncharacterized protein): is active in, IBA | located in, IDA PMID:11935221; IEA
- YIP3 (Yip3p): located in, ISM PMID:11785952
- YOR376W (uncharacterized protein): located in, IEA; ISM PMID:12524434
- GRX7 (glutathione-disulfide reductase GRX7): located in, IDA PMID:18503006
- GSC2 (1,3-beta-glucan synthase GSC2): located in, NAS PMID:17158736; IEA
- ERG24 (delta(14)-sterol reductase): located in, EXP PMID:16847258; IEA
- YCR023C (uncharacterized protein): located in, EXP PMID:34910516; IEA
- YPL277C (uncharacterized protein): located in, IDA PMID:11935221
- KTA1 (K62 aerolysin-like protein KTA1): located in, IDA PMID:11935221
- YFL040W (uncharacterized protein): is active in, IBA | located in, IEA; ISS PMID:17587872
- YGR290W: located in, IEA; ISM PMID:12524434
- BET1 (Bet1p): located in, IDA PMID:1396561
- GPI17 (GPI-anchor transamidase GPI17): located in, IDA PMID:15939668
- YCR101C (uncharacterized protein): located in, IDA PMID:11935221; IEA
- PAU5 (seripauperin PAU5): located in, IDA PMID:18312373; IEA
- PET9 (ADP/ATP carrier protein PET9): located in, IDA PMID:24474793
- ATG26 (sterol 3-beta-glucosyltransferase): located in, EXP PMID:14562095; IEA
- MST27 (DUP240 family protein MST27): located in, IDA PMID:12925749
- ATG15 (triglyceride lipase ATG15): is active in, IBA | located in, IDA PMID:11085977; IDA PMID:12499386
- SKT5 (Skt5p): located in, IDA PMID:17142567
- APQ12 (Apq12p): located in, IDA PMID:17724120
- ATG40 (Atg40p): located in, IDA PMID:11935221
- SAY1 (steryl deacetylase): located in, IDA PMID:18034159
- SED5 (t-SNARE syntaxin): located in, IDA PMID:1400588; IEA
- YLR311C: located in, IEA; ISM PMID:12524434
- GWT1 (glucosaminyl-phosphotidylinositol O-acyltransferase): located in, IDA PMID:21367863; IEA
- VAC8 (protein anchor VAC8): located in, IDA PMID:10888680
- IRA1 (GTPase-activating protein IRA1): located in, IMP PMID:1875942; IEA
- YDL199C (uncharacterized protein): is active in, IBA | located in, IEA; ISS PMID:17587872
- GPI15 (phosphatidylinositol N-acetylglucosaminyltransferase GPI15): located in, IEA; ISM PMID:11746600
- RHO2 (Rho family GTPase RHO2): located in, IDA PMID:18417612
- HSP12 (lipid-binding protein HSP12): is active in, IEP PMID:20797624
- HMX1 (Hmx1p): located in, IDA PMID:11566881
- VPS4 (AAA family ATPase VPS4): located in, IDA PMID:16601096
- SSM4 (E3 ubiquitin-protein ligase SSM4): located in, IDA PMID:16373356
- OST3 (dolichyl-diphosphooligosaccharide--protein glycotransferase OST3): located in, IMP PMID:7622558
- DAL3 (ureidoglycolate hydrolase): located in, ISS PMID:1776360
- BOR1 (Bor1p): located in, IEA; ISM PMID:11401825
- SPO75 (Spo75p): located in, IEA; ISM PMID:8810043
- YTP1 (Ytp1p): located in, IEA; ISM PMID:8635735
- BRL1 (Brl1p): located in, IDA PMID:15882446
- SLS1 (Sls1p): located in, IDA PMID:8917313
- SOP4 (Sop4p): located in, IDA PMID:12230471
- NEM1 (Nem1-Spo7 phosphatase catalytic subunit NEM1): located in, IDA PMID:9822591
- ERP4 (Erp4p): located in, ISM PMID:10359606
- CYK3 (Cyk3p): located in, NAS PMID:22623719
- SEC22 (SNAP receptor SEC22): located in, IDA PMID:1903839; IEA
- SNA3 (Sna3p): located in, IEA; ISM PMID:11566881
- ERP6 (Erp6p): located in, ISM PMID:10359606
- ERP5 (Erp5p): located in, ISM PMID:10359606
- SHO1 (osmosensor SHO1): located in, NAS PMID:22623719
- ECM22 (Ecm22p): located in, IDA PMID:18675371; IEA
- MST28 (DUP240 family protein MST28): located in, IDA PMID:12925749
- FPR2 (peptidylprolyl isomerase family protein FPR2): located in, IDA PMID:1380159
- YOL163W (uncharacterized protein): located in, IEA; ISS PMID:10869563
- DSS4 (guanine nucleotide exchange factor DSS4): is active in, IBA | located in, IDA PMID:9218467
- ATH1 (alpha,alpha-trehalase ATH1): located in, IDA PMID:17475771; IEA
- SRP101 (signal recognition particle receptor subunit alpha): located in, NAS PMID:9679135
- VMA3 (H(+)-transporting V0 sector ATPase subunit c): is active in, IBA | located in, IDA PMID:15252052
- INP53 (phosphatidylinositol-3-/phosphoinositide 5-phosphatase INP53): is active in, IBA | located in, IDA PMID:9560389
- GUP2 (putative O-acyltransferase): located in, ISM PMID:10931309
- INN1 (Inn1p): located in, NAS PMID:22623719
- CTR1 (high-affinity Cu transporter CTR1): located in, IEA | part of, IDA PMID:8293472
- PRM7 (pheromone-regulated protein PRM7): located in, ISM PMID:11062271
- RSB1 (phospholipid-translocating ATPase RSB1): located in, IDA PMID:12034738; IEA
- IPT1 (inositolphosphotransferase): located in, IDA PMID:6991492; ISM PMID:9368028
- YKT6 (palmitoyltransferase YKT6): located in, IDA PMID:9211930; IEA
- PMP2 (proteolipid ATPase): located in, IDA PMID:8063750
- CHO1 (CDP-diacylglycerol-serine O-phosphatidyltransferase): located in, IDA PMID:6274497; IEA

Genes annotated directly: located in, IEA (884):
VPS69, PDR10, YBR124W, CSC1, PAU3, HXT2, RHO4, YBL094C, MIN10, MCH4, IRC8, IRC16, STT3, YLR374C, YCL021W-A, FMP32, YFL032W, VBA5, YIL060W, PDR5, NHA1, YDL068W, YDR401W, MNN11, COS12,
YER076W-A, YDR215C, YML133W-B, APL1, SLM6, APL2, NFG1, ATM1, YGL072C, PMA2, YPR147C, YBR051W, THI72, GPI1, ATG23, AIM33, SPC2, ERV46, PRM2, YFL015C, YCR041W, RRT6, YGL024W, YLR444C, YDR340W,
PXA1, HXT8, YOR282W, YPR064W, GAA1, PIN2, YPR123C, NAG1, YDL011C, FUR4, SUL2, YBR076C-A, CPT1, QCR9, YET2, CDC25, YPR170C, YOL013W-B, YGR115C, YPL283W-B, YPR130C, PMP3, SEC61, CNM1, YDR209C,
YJR124C, ALO1, IMP1, FTR1, YHR007C-A, YIL066W-A, VPS70, YAL064W-B, SDH3, CDC1, YBR292C, YBT1, MAY24, YLR402W, DPC7, FLO11, HSP30, YOR392W, YML057C-A, RRT16, RSR1, YNL095C, YPR169W-A, YLR294C, YMR155W,
NRT1, YDR396W, YLR269C, MRA1, ENT2, MDL2, YPR150W, YOR034C-A, CHO2, YCR018C-A, YML101C-A, AXL2, YGL239C, YNL109W, YOR292C, YEL077W-A, YBR113W, YNL143C, TIR3, YHR069C-A, YBL071C, LAG1, AQY1, CDC11, TLG1,
WSC4, EMP70, YDL196W, YAL065C, MIN9, YDR431W, VPS65, MDL1, SDH4, YDL159C-B, YLR152C, SPI1, SHH4, YKL107W, OPT2, YML047W-A, YJL156W-A, YCL002C, YGR296C-B, YHR054W-A, YPR159C-A, YME1, PRY3, PMT7, DLT1,
YDR445C, YOR199W, CCW14, VPS61, SNA4, MCH2, CPR4, FPS1, YIL156W-A, RHO5, PMC1, LCL3, EMP46, YMR254C, YMR013C-A, YGR242W, COX1, PDR18, ENA1, YJL195C, MTC4, YMR209C, YER039C-A, ADY2, IRC13,
YOL075C, CDS1, YBR300C, YDR250C, YLR123C, HXT15, YGR146C-A, YDR048C, YHR180W, YPR204C-A, FUS1, RHB1, YJR023C, YHR056W-A, MEP2, YIP5, TVS1, YGL041C, PUG1, YIL020C-A, YIL089W, YLR339C, YGL214W, AI3, YHR049C-A,
VBA3, NTE1, YMR046W-A, TRE2, PEP12, MEO1, BSD2, YOR186W, VPS501, DFG16, YPL185W, PHO87, YKR075W-A, YGR228W, YMR193C-A, YLR162W, VCX1, YAR047C, ATO2, YOL166C, ELO1, MGA2, COS2, YDL152W, ALR1,
PLB2, VNX1, YDR413C, YER165C-A, PEX32, TPO5, VTI1, YLL053C, AQY3, COS7, SEC17, YDR183C-A, NYV1, PDR12, DSC2, COX18, ENV9, ELO3, PCT1, DTR1, YHR180W-A, JEN1, PHO86, CWP2, YDL218W,
YJL193W, GEF1, PER33, CHC1, YMR173W-A, YNL013C, YMR030W-A, FUN26, YCR099C, SMF2, ERV15, YER107W-A, LEM3, FIT2, SNC1, QCR2, YDL094C, YER190C-B, SFT2, COS6, QDR2, YOR1, PMR1, YPT35, YOR396C-A,
YHL019W-A, YPL205C, CRD1, YAL059C-A, CSF1, FLO5, YKL165C-A, ERG28, CYT1, ICS3, YNL179C, BUD26, YGL074C, VMR1, YNL339W-A, YGL165C, LCB2, ALE2, SVP26, YGR137W, MTL1, YGL149W, YOL107W, RER1, RMP1,
YDL050C, YDR509W, YFR052C-A, OXA1, IZH1, FKS1, SNC2, YBL053W, FKS3, DNF2, PAU20, FLO10, QCR7, VHC1, FEX2, GIT1, YDR442W, SEC11, COS5, DUR3, YDR029W, YLL059C, YOR146W, RMD8, RIP1,
TPN1, MMO1, MOR1, DSE2, YNL235C, DPM2, SPC3, PMT2, ARP1, YDR467C, YOL037C, PAU4, YKL096C-B, HEM25, ERS1, YNR005C, STE14, YMR324C, HXT11, YPL044C, COS3, HXT9, ORM1, YER147C-A, ARR3,
YML090W, IRC9, YHK8, ELO2, YLR046C, CCH1, RRT7, YDL009C, THI7, YDR193W, COX10, YMR306C-A, YBL113W-A, ENT1, YNR025C, RCR2, YLR334C, FUN14, MEP3, YDL172C, COT1, YPC1, YDR182W-A, RAS1, ENA5,
COQ2, YJL007C, YIR043C, IRC11, SCS22, YAR053W, TLG2, YIR021W-A, ILT1, YML009C-A, SED1, PCP1, YML009W-B, YNL114C, YBL070C, HXT14, YBR284W, UIP5, YHR130C, ENA2, SPO73, YBR232C, YOR218C, RCI50, YOR032W-A,
IRC18, DAL5, MNT4, YFL067W, BIO5, SLC1, YKR005C, PRM5, DPM1, YHR219C-A, YEL053W-A, YLR140W, YDR199W, MGR2, YOR015W, YOR008C-A, NCE101, SPC1, GAL2, YLR302C, CWP1, YGR160W, YLL067W-A, YFR056C, HUR1,
PHO90, YIL030W-A, YEL050W-A, RAS2, MEP1, PMT4, PMT1, YMR316C-B, PHB1, YIL100C-A, EGT2, YPL182C, HXT10, YBR209W, TRK1, YOR331C, TVP23, SCM4, CHS2, YEL045C, YBR196C-A, YEL025C, COS9, COX3, YFL068W,
YLR036C, YLR400W, YBR220C, MUP3, EMC6, FRE8, PAU12, YMR290W-A, PTR2, YHR063W-A, PAU2, YLR458W, YPR027C, HXT13, YJR038C, YET3, YOR097C, YDR269C, AUS1, COX15, YCR024C-B, ERG1, DAL4, YIL071W-A, RCF3,
HXT3, TOS6, YMR119W-A, COS10, YNL339W-B, APL3, YNL266W, ORM2, AIM14, YLL020C, OLE1, AI5_ALPHA, YLR101C, FYV12, YEL034C-A, YKL145W-A, YGR016W, YBL100C, SHH3, YDR278C, PCA1, FUI1, PLN1, SUR1, DAN1,
YHL002C-A, YHR175W-A, FCY22, DNF1, TDA6, YBL062W, YMR158W-B, SPO19, YIL054W, PHB2, YML099W-A, ZRT1, BRE4, YJL182C, PMT5, YNL228W, HXT1, POM33, PDR15, TLD1, YOL153C, YGL204C, SSO2, YIM2, YGL088W,
YLL037W, YJL202C, YBR224W, YGR296C-A, LOH1, AFG3, VPS62, YFR006W, YDL041W, WSC3, HXT17, YHR140W, YBR109W-A, YBR064W, MID2, YDR290W, ZRT2, OST1, YIL134C-A, YBR219C, PEX35, YIL177W-A, PEX13, YAL047W-A, YOL035C,
AIM11, PFF1, OPI9, FLR1, YBR116C, ECM12, MNN10, ECM7, IMP2, YER067C-A, ERD2, YER084W-A, IRC2, HPF1, SUL1, SNQ2, YHR145C, LDB16, AGA1, ERV41, COS1, IZH4, NEO1, YGR265W, YKL183C-A,
YPR039W, EPT1, YIR023C-A, YDR521W, TPO4, PMA1, CDC10, PRM8, SAG1, YDR510C-A, ATP3, CTR2, YJL118W, RFT1, BI2, HXT7, TIM11, IRA2, KHA1, MIN3, YPL283W-A, YGR069W, YDR355C, DNF3, SPR2,
YAR064W, SSH1, YGR045C, SSO1, YLR296W, PHO89, LAC1, HOL1, COS4, YER148W-A, YKE4, YFR010W-A, YCL065W, EMP47, VSB1, YFL015W-A, PXA2, FIT1, CTR3, HXT6, SLY41, AI4, FET4, YIP1, MTC7,
YHL050C, YDR545C-A, GRR1, YAL042C-A, COX2, CDC50, SMF1, TIP1, YGL042C, TMN2, YLR122C, YOL099C, YAL031W-A, PMT3, ADG3, YGR073C, TRK2, BPT1, YAL016C-A, GOS1, SPF1, MRH1, IZH2, ECM3, ROD1,
GPI14, MSC2, YLR279W, YIL171W-A, YLR198C, GPI2, YNL203C, YET1, YJL067W, CRH1, TMH11, FIT3, YDR133C, YDR008C, ZRC1, COS8, FCY21, SWP1, YLL066W-A, PDR11, HXT16, MLG1, BCY1, NHX1, YHR052W-A,
CCW12, YOR082C, YJR018W, YPL119C-A, BPH1, YDR187C, YPR012W, FAR10, YDR526C, GAS3, HXT5, AFB1, YMR141W-A, PEX30, MUP1, YML133W-A, YIR036W-A, YIL092W, DDE1, YBR027C, MUM3, YGL152C, YHR214C-D, YGR226C, DCV1,
SSS1, PHO84, CDC12, ERG4, YLR466C-A, ATO3, ATP5, SPG3, SRF1, PHO91, PRM10, RTA1, YPR126C, YJL225W-A, AI2, YBR099C, YDR034C-A, YLR342W-A, YLR326W, YHR078W, YHL005C, YHL008C, YPR050C, COG3, YFR036W-A,
LLP1, SNA2, YPR077C, YDR406W-A, YBR090C, YMR172C-A, YIL046W-A, CDC3, YPR142C, YPR170W-A, COX12, YMR187C, YGR270C-A, YFL012W-A, YDR149C, YJL120W, YLR230W, COX4, TIR2, VPS35, YHL050W-A, ZRT3, YNL174W, STE6, NPP1,
YDR417C, DRS2, GAS5, TIR4, YLR171W, YDR491C, FRE6, FSF1, YJL175W, MTC6, OST2, STE3, YFL021C-A, SMF3, PEX31, YLL006W-A, TDA4, ATP16, YOR053W, YPF1, AKR2, PMT6, YBR287W, UGA4, FTH1,
YDR053W, PEX6, YEL018C-A, HNM1, YOL162W, YER158W-A, CCW22, RBD2, LPL1, YPL257W, ECM34, YOR329W-A, HXT4, CLC1, YHR213W-A, YML131W, YIR017W-A, YTA12, FHN1, YDC1, VAM3, YER190C-A, SLN1, AQR1, YNR048W,
MCP1, YFL013W-A, YLL047W, PPN1, FEX1, ERV29, SSU1, NPP2, YOL134C, NFT1, CSS1, MCD4, CDC42, YNL324W, YDL026W, YJL086C, YCF1, AZR1, YMR304C-A, YER068C-A, YNL190W, TOK1, YAR069C, APS2, YER079C-A,
STE18, ALR2, YLR379W, YOR277C, FCY2, YOR345C, YLR111W, RRT1, YGR114C, SGE1, YGR293C, YBR089W, YLR467C-A, TVP18, SYM1, YPL238C, DFP3, YCR081C-A, YGL230C, PFA5, YHC3, PHM7, TIR1, MNR2, YOR268C,
SPR28, YPR003C, YRO2, YAL026C-A, SYG1, FIG1, IZH3, YGL140C, YCR097W-A, DFP2, EMC3, BI3, WSC2, TIM18, SHS1, YMR052C-A, YGL194C-A, UTR2, MNL1, YPL114W, YHL026C, DFP1, YGL041C-B, YOR225W, STE2,
YJL028W, YJL152W, YFR035C, YKL031W, YLR169W, YOR161C-C, FLO9, FIG2, GAB1

Genes annotated directly: is active in, IBA (46):
ALE1, AMF1, AVT2, BSC6, DAP1, DNM1, DPP1, ECM30, FAA2, FLC1, FLC2, FLC3, FRQ1, GDA1, GTT3, HES1, HFD1, INP52, ISC1, KAR2, KES1, LDH1, MYO2, MYO4, OSH6,
OSH7, PIK1, PNS1, PST2, RDI1, RFS1, SBH1, SBH2, SGT2, THI73, VHT1, VMA7, VPS1, VPS34, YCP4, YCT1, YDL057W, YGR266W, YJR015W, YMR1, YPL162C

Genes annotated directly: is active in, IBA | located in, IEA (72):
MNS1, KTR7, CAN1, PTM1, DIP5, VTH1, TNA1, YCX1, SLP1, ATR1, VTH2, TAG1, MPH2, AGP2, SSY1, KTR4, KTR3, NCR1, TAT2, ERC1, TMS1, KTR2, LYP1, MMT2, MPH3,
TMN3, TAT1, YMR253C, COB, YHL017W, ITR1, YDR338C, AGP1, SOA1, YNR065C, SNG1, RGT2, KTR5, BAP2, MNL2, KTR1, ATR2, YGL114W, ITR2, VVS1, ECM27, ADP1, PUT4, GNP1, AGP3,
YOR365C, PEP1, YND1, ATX2, CCC2, ALG7, GAP1, BAP3, ALP1, VPS73, KRE2, HIP1, YUR1, YJL163C, HFL1, SNF3, STL1, MMP1, MAL31, YPK9, MMT1, SAM3

Complexes and other annotated entities (4):
- Signal recognition particle receptor complex: located in, NAS PMID:9679135
- 1,3-beta-D-glucan synthase complex, FKS2-RHO1 variant: located in, NAS PMID:17158736
- MPS2-BBP1 spindle pole body anchor complex: located in, IDA PMID:28356353
- HICS complex: located in, NAS PMID:22623719

Identifier: GO:0016020
Parent terms: is a cellular anatomical structure
Child terms with annotated genes: prospore membrane (79); plasma membrane (581); clathrin-coated pit (9); outer membrane (132); extrinsic component of membrane (22); organelle membrane (1414); phagophore assembly site membrane (29); nuclear outer membrane-endoplasmic reticulum membrane network (430); coated membrane (36); prospore membrane leading edge (5); side of membrane (46); plasma membrane region (11); membrane protein complex (355); membrane microdomain (30)
